Disease: Pan-Chung-Bellen syndrome
Species: Homo sapiens
Database: Rat Genome Database disease ontology annotations
Description: A syndromic intellectual disability characterized by developmental delay, impaired intellectual development, dysmorphic features, and congenital anomalies in cardiovascular, skeletal, gastrointestinal, renal, and urogenital systems that has material basis in heterozygous mutation in the FRY-like transcription coactivator gene on chromosome 4p11.
Identifier: DOID:0061146
Synonyms: FRYL RELATED DISORDER; PCBS
Parent terms: is a autosomal dominant disease; is a syndromic intellectual disability; is a Multiple Abnormalities
Evidence codes: IAGP association of genotype and phenotype

Genes annotated directly (1):
- FRYL (FRY like transcription coactivator): IAGP from ClinVar; IAGP from OMIM; IAGP from ClinVar PMID:25741868; 1 more
